Shisa3
Mus musculus, miEAA, NPInter mature

microRNAs (19):
mmu-miR-124-3p, mmu-miR-137-3p, mmu-miR-154-3p, mmu-miR-1839-3p, mmu-miR-193a-3p, mmu-miR-193b-3p, mmu-miR-196a-5p, mmu-miR-196b-5p, mmu-miR-21a-3p, mmu-miR-328-3p, mmu-miR-340-3p, mmu-miR-374b-3p, mmu-miR-434-3p, mmu-miR-466l-3p, mmu-miR-467b-3p, mmu-miR-467e-3p, mmu-miR-467h, mmu-miR-686, mmu-miR-703
